Organism: Homo sapiens
Source: miEAA, GO Annotations indirect mature

microRNAs (154):
hsa-miR-1183, hsa-miR-24-1-5p, hsa-miR-548ay-3p, hsa-miR-548at-3p, hsa-miR-122-5p, hsa-miR-106a-5p, hsa-miR-548t-3p, hsa-miR-19a-3p, hsa-miR-548ap-3p, hsa-miR-4509, hsa-miR-3662, hsa-miR-223-3p, hsa-miR-6764-5p, hsa-miR-424-5p, hsa-miR-4503, hsa-miR-3168, hsa-miR-107, hsa-miR-4695-3p, hsa-miR-2278, hsa-miR-6499-3p, hsa-miR-3135b, hsa-miR-16-5p, hsa-miR-122b-5p, hsa-miR-26b-5p, hsa-miR-526b-3p,
hsa-miR-3137, hsa-miR-140-3p, hsa-miR-183-3p, hsa-miR-141-5p, hsa-miR-6818-5p, hsa-miR-576-3p, hsa-miR-503-5p, hsa-miR-6787-3p, hsa-miR-500b-3p, hsa-miR-527, hsa-miR-1915-3p, hsa-miR-4255, hsa-miR-623, hsa-miR-96-5p, hsa-miR-5698, hsa-miR-484, hsa-miR-192-5p, hsa-miR-7158-5p, hsa-miR-943, hsa-miR-3155a, hsa-miR-204-5p, hsa-miR-454-3p, hsa-miR-5001-3p, hsa-miR-4799-5p, hsa-miR-6836-3p,
hsa-miR-421, hsa-miR-519a-3p, hsa-miR-24-2-5p, hsa-miR-548ah-5p, hsa-miR-373-3p, hsa-miR-4660, hsa-miR-5006-3p, hsa-miR-6874-3p, hsa-miR-147a, hsa-miR-25-3p, hsa-miR-5047, hsa-miR-106b-5p, hsa-miR-520h, hsa-miR-208b-5p, hsa-miR-130a-3p, hsa-miR-3651, hsa-miR-6507-5p, hsa-miR-548as-3p, hsa-miR-548aa, hsa-miR-208a-5p, hsa-miR-221-3p, hsa-miR-148b-5p, hsa-miR-142-3p, hsa-miR-3155b, hsa-miR-564,
hsa-miR-519d-3p, hsa-miR-4524a-5p, hsa-miR-646, hsa-miR-132-3p, hsa-miR-6500-3p, hsa-miR-891a-3p, hsa-miR-7159-3p, hsa-let-7e-5p, hsa-miR-497-5p, hsa-miR-3652, hsa-miR-556-5p, hsa-miR-4468, hsa-miR-5683, hsa-miR-1304-3p, hsa-miR-4744, hsa-miR-340-5p, hsa-miR-6840-3p, hsa-miR-4726-3p, hsa-miR-590-3p, hsa-miR-301a-3p, hsa-miR-3609, hsa-miR-6879-3p, hsa-miR-302c-5p, hsa-miR-5584-3p, hsa-miR-215-3p,
hsa-miR-6501-3p, hsa-miR-520g-3p, hsa-miR-4310, hsa-miR-15b-5p, hsa-miR-103a-3p, hsa-miR-6736-3p, hsa-miR-6838-5p, hsa-miR-3666, hsa-miR-211-5p, hsa-miR-581, hsa-miR-5693, hsa-miR-892a, hsa-miR-6773-3p, hsa-miR-3121-3p, hsa-miR-518a-5p, hsa-miR-6890-3p, hsa-miR-4775, hsa-miR-143-5p, hsa-miR-20b-5p, hsa-miR-4524b-5p, hsa-miR-19b-3p, hsa-miR-519b-3p, hsa-miR-6829-3p, hsa-miR-4295, hsa-miR-15a-5p,
hsa-miR-30c-5p, hsa-miR-301b-3p, hsa-miR-7157-5p, hsa-miR-215-5p, hsa-miR-193b-3p, hsa-miR-20a-5p, hsa-miR-195-5p, hsa-miR-4669, hsa-miR-3657, hsa-miR-93-5p, hsa-miR-1301-3p, hsa-miR-6778-3p, hsa-miR-552-5p, hsa-miR-3119, hsa-miR-4796-3p, hsa-miR-1257, hsa-miR-7156-3p, hsa-miR-4755-5p, hsa-miR-3658, hsa-miR-4430, hsa-miR-130b-3p, hsa-miR-519c-3p, hsa-miR-3163, hsa-miR-504-3p, hsa-miR-6791-3p,
hsa-miR-27a-3p, hsa-miR-382-3p, hsa-miR-17-5p, hsa-miR-4772-3p

microRNA set: centralspindlin complex (GO:0097149)
